Organism: Mus musculus
Source: MSigDB 2026.2.Mm, Mammalian Phenotype Ontology

Members (11):
Crkl, Fgf9, Fuz, Osr2, Rspo2, Six2, Sox2, Specc1l, Tbx2, Trps1, Wiz

Gene list: MP_DELAYED_PALATAL_SHELF_ELEVATION
delay in the timing of the process in which the palatal shelves move from a vertical position in the orofacial cavity to a horizontal apposition above the developing tongue
Exact source: MP:0021166
